# Adult Liver Carcinoma

Organism: Homo sapiens
Source: DisGeNET, all sources
Class: Neoplastic Process

Score 0.1 to 0.3 (20):
- AFP (alpha fetoprotein)
- AKT1 (AKT serine/threonine kinase 1)
- CD44 (CD44 molecule (IN blood group))
- CTNNB1 (catenin beta 1)
- GPC3 (glypican 3)
- HIF1A (hypoxia inducible factor 1 subunit alpha)
- EPCAM (epithelial cell adhesion molecule)
- PIK3CA (phosphatidylinositol-4,5-bisphosphate 3-kinase catalytic subunit alpha)
- PIK3CB (phosphatidylinositol-4,5-bisphosphate 3-kinase catalytic subunit beta)
- PIK3CD (phosphatidylinositol-4,5-bisphosphate 3-kinase catalytic subunit delta)
- PIK3CG (phosphatidylinositol-4,5-bisphosphate 3-kinase catalytic subunit gamma)
- PTEN (phosphatase and tensin homolog)
- STAT3 (signal transducer and activator of transcription 3)
- TP53 (tumor protein p53)
- VEGFA (vascular endothelial growth factor A)
- TNFSF10 (TNF superfamily member 10)
- PROM1 (prominin 1)
- DLC1 (DLC1 Rho GTPase activating protein)
- YAP1 (Yes1 associated transcriptional regulator)
- MIR122 (microRNA 122)

Score below 0.1, mostly text-mined (1357):
ALB, BCL2, MYC, MAPK1, PTGS2, THY1, TNF, CCND1, CDKN2A, EGFR, EPHB2, NFE2L2, ABCB1, SIRT1, MIR21, CASP3, GABPA, IL6, MT-CO2, PKM, TGFB1, DYNLL1, DLEC1, MIR221, MIR34A,
DNLZ, ARHGAP1, E2F1, HNF4A, ICAM1, MET, PPARG, SLC5A5, ADAM17, HMGA2, IL24, GNMT, MTDH, MALAT1, HOTAIR, MTCO2P12, ANPEP, BMI1, FOXM1, PPARA, TFDP1, TGFA, SPHK1, KLRK1, TRIB2,
NANOG, MIR155, KLRC4-KLRK1, AHR, ALDH2, EZH2, GPT, GRN, HDAC2, HFE, HK2, HSPA5, IFI27, IFNA1, IFNA13, IL2, CXCL8, JUN, MAT2A, MDM2, PRKAA1, PRKAA2, PRKAB1, MAPK3, MAPK8,
PSMD10, ROS1, TAFAZZIN, TERT, AXIN2, SQSTM1, PNPLA3, COL18A1, GASAL1, MIR146A, MIR200A, MIR27A, MIR375, COMMD3-BMI1, H3P10, JAG1, ALCAM, AKR1B1, ANXA2, ARR3, CASR, CAV1, CCK, CDK2, CXADR,
CYP2E1, AKR1C2, EGF, FGR, FOXO1, MTOR, HGF, HMGB1, FOXA1, HSPB1, HSPB2, DNAJB1, IGF1, IGF1R, LCN2, MCL1, MEF2D, MMP2, MTHFR, NOTCH1, PAEP, PCNA, PDCD1, PHB1, PLK1,
POU5F1, PRKAR1A, MAP2K7, PSMD9, PTPN11, SATB1, SOX2, SPG7, STK11, TLR4, TWIST1, XRCC1, OGT, BECN1, HDAC3, HSPB3, NR1I3, TRIM13, NCOA2, ZNRD2, DCTN6, PPARGC1A, DKK1, USP22, CADM1,
SETD2, CD274, TMED7, GOLM1, SIRT7, MEG3, NDRG2, STARD13, MIR7-3HG, TICAM2, MIR145, MIR148A, MIR15A, MIR203A, MIR22, MIR424, MIR449A, POU5F1P3, POU5F1P4, UCA1, CXADRP1, TMED7-TICAM2, LOC110806263, H3P23, ACHE,
PARP1, GRK2, ANXA7, XIAP, FAS, ASL, ASPH, ATP7B, BAX, BRAF, BSG, CALD1, CASP8, RUNX3, CCNE1, CD34, CDKN3, CEBPA, CKS1B, CREB1, CCN2, DCN, NQO1, DNMT1, DNMT3A,
CTTN, EPAS1, PTK2B, FASN, FBP1, FHIT, FOXO3, FLT4, FN1, FOS, GAPDH, GATA4, GCK, GGT1, GH1, GJA1, GTF2H1, HDAC1, HMGA1, HNRNPA1, HSD17B4, HSPA9, IFNG, IGF2, CXCR2,
IL10, IL17A, ILF2, JAK1, JAK2, JUNB, KDR, KISS1, KLRC1, LGALS3BP, MARCKS, MXD1, SMAD2, SMAD3, SMAD7, MAT1A, KITLG, CXCL9, MKI67, MMP9, MST1, MUC1, MYCN, NOTCH3, PIN1,
PLAU, PLXNB1, POMC, PTGER3, PTK2, RAF1, PLAAT4, RDX, RELA, CLIP1, SERPINB3, SCD, SFPQ, SRSF1, SHMT2, SKP2, SLC5A2, SOAT1, SOD2, SPP1, SRC, AURKA, TBX3, ZEB1, TLR1,
TM4SF4, HSP90B1, TTK, UGT2B7, CLIP2, XPO1, ZFP36, CXCR4, AIMP2, IFT88, SLC7A5, NR0B2, RASAL1, AKR1C3, IRS2, RIPK1, TNFRSF10B, TNFRSF10A, KAT2B, NR1I2, FUBP1, MBD2, SPAG9, UNC119, RGN,
HGS, NHERF1, ABCG2, GDF15, APOBEC3B, ZEB2, MFN2, NR1H4, SRA1, DNM1L, NR1H3, MSLN, SPRY2, CPQ, CARM1, NPC2, POSTN, KHDRBS1, CELF1, HPSE, PRDX3, WWP2, ZHX2, RPIA, KDM1A,
TBC1D9, CBX5, PES1, SUZ12, NUP62, TIAM2, NUPR1, LATS2, ATAD2, STOML2, MLXIPL, DCTN4, CPA4, NUSAP1, YTHDF2, SIRT6, XAF1, LAPTM4B, YOD1, METTL3, AKR1B10, CIAPIN1, SMURF1, SALL4, SAV1,
GAS5, VSIR, FSD1, FSD1L, SPRTN, SPZ1, CDCA5, SLCO6A1, APOBEC3A, FOXK1, IFNL3, NEAT1, GSTK1, MIRLET7B, MIR137, MIR152, MIR15B, MIR182, MIR199A1, MIR199A2, MIR214, MIR222, MIR25, MIR302A, MIR30A,
MIR338, MIR372, MIR378A, GGTLC5P, MIR544A, HNRNPA1P10, MIR590, GGTLC3, GGT2P, HULC, CCR2, GGTLC4P, MIR675, MIR300, MIR216B, MIR885, MICA, APOBEC3A_B, LNCNEF, PERCC1, SERPINA3, ACACA, ACADL, ACOX1, ACTB,
ACTG1, ACTG2, ACVRL1, ACYP2, ADAM10, ADAR, ADORA2B, ALPP, BIN1, ANGPT2, ANXA1, ANXA3, ANXA5, ANXA6, APC, BIRC3, APOE, AQP5, AQP9, AR, AREG, ARF6, RHOA, ARNT, STS,
ARSF, SERPINC1, ATF3, ATF4, ATHS, ALDH7A1, BAG1, BCAT1, BCHE, BCL2A1, BGLAP, CEACAM1, BMP2, BMPR1A, BMPR2, FOXL2, BTF3P11, VPS51, GAS8-AS1, DDR1, CALML3, CAPN6, CASP4, CASP9, CCNA2,
CCNB1, CD5L, CD14, CD19, CD80, CD151, CDKN1A, CDKN1B, CEACAM5, CEBPB, CEBPD, CEACAM3, CEACAM7, CHD4, AKR1C4, CHEK1, CHI3L1, CHUK, CIRBP, CLU, CLIC1, COMT, CLDN3, CLDN7, CPS1,
CPT1A, ATF2, CRK, CRMP1, MAPK14, CSE1L, VCAN, CTAG1B, CTBS, CTNND1, CTSB, CYP2C9, CYP2D6, CYP17A1, CYP19A1, DGKQ, DAPK1, AKR1C1, DDX3X, DHX9, DECR1, DEFB1, CFD, DIO3, DLD,
DPP4, DPYD, DPYS, DVL1, E2F2, ECHS1, EDNRA, EDNRB, EGR1, EIF2S1, EIF2S3, EIF4E, ELANE, ELK1, ELK3, ENG, ENO1, ENSA, EPHA3, EPHB6, EPS8, ERBB2, ERCC2, ERG, ESR1,
ESR2, ESRRA, ESRRG, ACSL1, FAH, FER, FGA, FGFR4, FHL1, FHL2, FHL3, FOXC1, FOLR1, FOLR2, FOSB, G6PD, GATA1, GATA3, GDF2, GEM, GLI1, GLI3, GP1BA, XCR1, CXCR3,
GPER1, GRM5, GSR, GSTA3, GSTM1, GSTP1, GSTT1, HCFC1, CFH, HGFAC, HIC1, HK1, HLA-A, HLA-DRB1, HLA-DRB4, HLF, HMBS, HMGB3, HMGCR, HMGCS2, NR4A1, FOXA2, HNRNPA2B1, HNRNPC, HNRNPU,
HOXA7, HOXA10, HOXA13, HPD, HPR, AGFG1, HSF1, HSPA1B, HSPA4, HSPG2, HTC2, ID1, IDH1, IDH2, IDUA, IFNB1, IGF2R, IGFBP1, IGFBP3, IL2RA, IL6ST, CXCR1, ILK, IRS1, ITGA2,
ITGA7, JUND, CD82, KIR3DL1, KIT, KPNA2, KRAS, KRT6A, KRT10, KRT19, STMN1, LEP, LEPR, LGALS1, LGALS9, LMNB1, LOX, SMAD1, MAFG, MAGEA1, MAN2A1, MBL2, MEN1, MGMT, MLH1,
MAP3K10, MNT, MPL, MPP1, MPST, MRC1, ABCC1, MSH2, MSI1, MT1H, MTR, MTRR, MUC4, GADD45B, MYLK, NASP, NCK1, NEDD4, SEPTIN2, NEDD9, NEK2, NF2, NFKB1, NFKBIA, GNE,
NME1, NONO, NPM1, NRAS, OAT, ODC1, TNFRSF11B, OPRM1, ORM1, OSM, P4HB, PEBP1, PRDX1, REG3A, PRKN, PBX3, PCK1, PCK2, PDCD2, PDE6D, PDGFRA, PDGFRB, PDK1, SERPINF1, ATP8B1,
PFKM, PGK1, PGM5, ABCB4, PHKB, SERPINA1, PIM1, PLEC, PRRX1, POLE, POLR2E, POU2F1, PPOX, PPP2R3A, PRKCI, MAPK6, MAP2K1, MAP2K3, PRL, PSG2, PSMD4, PSMD12, PTBP1, PTMA, PTMAP4,
PTPRO, NECTIN2, RAC1, RALA, RAN, RAP1A, RARA, RARB, RASA1, RASA2, RECQL, RFC1, RHEB, RHO, RIT1, RNASE3, ROBO1, RPA1, RPE, RPS27, RRBP1, S100A6, S100B, SAFB, ACSM3,
SARS1, SCT, SCTR, CCL20, CXCL11, XCL1, CXCL12, SELP, SELENOP, SHBG, SHH, SLC2A1, SLC2A4, SLC3A2, SLC10A1, SLC19A1, SLC22A1, SLPI, SMARCA1, SMARCA4, SMPD1, SUMO3, SUMO2, SNAI1, SNCG,
FSCN1, SORD, SOX4, SOX10, SP1, SPINK1, SRD5A2, TRIM21, STAT5A, STAT5B, SULT1A3, SYT1, TARBP1, TBL1X, HNF1A, HNF1B, TCF7L2, PPP1R11, PRDX2, TMBIM6, TERF2, TFCP2, NR2F2, TGFB2, TGFBR1,
TIMP1, TIMP3, TJP1, TLN1, TMSB4X, TNFRSF1A, TOP1, TPM3, TPO, TPT1, TRAF2, TRAF3, TRO, TSG101, TSPY1, TTR, TXNRD1, SUMO1, UGP2, UQCRB, UTRN, VCAM1, VDAC1, VDR, VRK1,
WEE1, WT1, XRCC3, XRCC4, XRCC5, ZFX, ZIC2, ZBTB16, ZNF148, ZMYM2, ZNF224, PAX8, MANF, NCOA3, TAM, CHAF1B, AKAP17A, ARID1A, TRRAP, FZD6, H3C1, H3C4, H3C3, H3C6, H3C11,
H3C8, H3C12, H3C10, H3C2, MAD1L1, SLC25A11, SPOP, TAGLN2, GNPAT, DYRK2, CUL4A, KLF11, RAE1, RGS5, MAP4K3, PPFIA1, PIK3R3, PARG, IKBKG, LGR5, DENR, KMO, AKR7A2, RUVBL1, NCOA1,
NUMB, PEA15, MARCO, ABCC3, TRADD, TNFRSF25, RNGTT, TNFSF13, TNFRSF6B, FADD, DLK1, TRIM24, IQGAP1, GMPS, SOCS2, CFLAR, CCN6, IER3, EIF2B5, EIF2S2, AP1M1, BTRC, H3C7, P4HA2, SOCS3,
TM4SF5, PKD2L1, PRC1, CLDN1, DIRAS3, LDB2, LATS1, SLC16A3, CCNE2, EXO1, PCSK7, XPR1, NOLC1, PTTG1, MAPKAPK2, PIWIL1, TRIP10, PPIG, KL, ADIPOQ, RECQL4, GRAP2, NTN1, NCR1, GGPS1,
FHL5, PCYT1B, TBPL1, CHD1L, WTAP, AKAP12, NUP155, ISG15, SOCS5, KDM4A, DCAF1, HDAC9, HDAC4, PCLAF, MAML1, NUAK1, FGF19, RBX1, HNRNPDL, AKT3, NR2E3, HDAC6, TROAP, CHAF1A, GJC1,
ABCB6, ACTR3, LRPPRC, TRAP1, BCAP31, PSMD14, GDF11, CD96, SF3B4, RAMP3, LILRB2, RTN3, CITED2, NDRG1, PEMT, KAT5, LAMTOR5, SIVA1, AHSA1, SLCO1B1, TRIM3, TXNIP, IGF2BP1, CAMKK2, CXCR6,
CTCF, PLK4, MAP3K2, PLK2, IQGAP2, CCL27, LYVE1, GADD45G, EHMT2, SPIN1, APOBEC2, ATF7, UBE2C, CD160, ZWINT, HHLA2, PTP4A3, RASSF1, ANXA10, POLG2, PADI2, SLCO2B1, ACOT7, CBX3, OIP5,
CRIPTOP6, MORC2, ATF6, SCAP, TPX2, SEPTIN6, LARP4B, SULF1, SASH1, SYNE1, SIRT5, SIRT4, NCS1, KCNH4, GRIP1, BRD4, SRRM2, RBFOX2, SMUG1, KLHDC2, DAPK2, SNHG1, TRIM29, SLC7A11, SH3BP4,
RAD54B, PRDX5, FBXL2, LETMD1, RNF19A, CLIC4, WWTR1, SAMHD1, KRT23, ATRNL1, POLDIP2, PRPF31, ZBTB20, B3GAT3, VPS33B, SLC17A5, LAT, SND1, B9D1, DKK4, DKK3, DKK2, PDCD4, PDLIM3, RBMS3,
HPGDS, RABGEF1, MAT2B, IGHVIV-44-1, TMEM176B, TMOD3, SNX10, OSGIN1, NOX4, IL22, GEMIN4, FOXP3, DERL2, NDUFA13, CRYL1, ANGPTL4, CHCHD2, LEF1, VRK3, IER5, PLAC8, TNFRSF12A, TRPV2, MAGEC2, UFC1,
DTL, ANAPC11, GDE1, MED15, METTL13, ZFR, NLK, WWOX, TM6SF2, MBD3, FXYD5, PPIL3, TREM1, TERF2IP, RIN2, MIEF1, UGT1A1, SYTL2, TEX10, YTHDF1, SARS2, PINX1, MARCHF1, ANO1, MSTO1,
MAP1S, NAT10, YY1AP1, VPS53, DRAM1, TMEM176A, RBM38, PLXNA3, DEPDC1, BTBD7, OGDHL, CAND1, PBK, ZNF395, ACSS2, SULF2, RNF17, CCL28, SPHK2, FSTL5, TCIM, PNO1, PSMG2, CHPT1, SLC12A9,
ACKR3, TIGAR, RAB22A, BIRC6, MAVS, XPO5, HACE1, JCAD, USP28, CIP2A, SFMBT2, GPR107, GATAD1, RPRD1B, APOBEC3G, ALX4, GOLPH3, XPO4, ARHGAP9, MTMR14, CSMD1, CLEC7A, GORASP1, FNDC3B, ETNPPL,
MRPS5, MRPL38, PINK1, RTN4R, MARCKSL1, WNK1, CENPM, AHNAK, ELOVL6, MMEL1, EPS8L3, MUL1, CERS4, HMBOX1, GALNT14, LIN28A, HAND2-AS1, VASH2, CPSF7, HDAC11, DHDDS, PDZD7, WLS, SVEP1, CEBPA-DT,
ASRGL1, PREX2, TET1, CPEB4, SRCIN1, MOB2, MAGED4B, TXNDC5, MAP1LC3B, NUAK2, SHARPIN, KIF18A, TCF7L1, CDCA3, TLN2, SESN2, MARVELD1, ZNF484, LOXL4, SETD3, RPAIN, ACRBP, MAK16, AFAP1L2, KISS1R,
RNASE7, USP30, RIOX2, HAVCR2, MASTL, UBASH3B, NKD1, WNT3A, KCNK17, SLC25A21, DEPDC7, TP53INP1, CMTM7, NLRP3, CYGB, VASN, ZNF689, TOP1MT, MRGPRF, THEM4, GTSF1, MSI2, OSCP1, KLF17, DIS3L2,
KCNH8, CKS1BP7, FUNDC1, BRI3BP, PRICKLE1, E2F7, GSC, SPC24, RNF187, LRATD1, TMEM74, CBLL2, DEUP1, DACT2, ARID2, TIGD1, ALG1L1P, MPEG1, LTO1, OTUD1, ZEB1-AS1, HOXA11-AS, CTAG1A, TMEM9, SERPINA11,
TIPRL, SLC13A5, DLX6-AS1, SACK1H, SCARA5, MT1DP, ABCB5, RSPO2, ACTBL2, H3P44, PCNAP1, IRF2BP2, NDUFS7, NCR3LG1, TMEM82, LIN28B, ZCCHC13, ST20, HAGLR, MIRLET7C, MIR107, MIR10A, MIR10B, MIR125A, MIR126,
MIR149, MIR150, MIR183, MIR185, MIR186, MIR196A1, MIR196A2, MIR199B, MIR204, MIR205, MIR210, MIR181A1, MIR217, MIR219A1, MIR224, MIR23B, MIR24-2, MIR26B, MIR27B, MIR29A, MIR29C, MIR30D, MIR31, MIR32, MIR320A,
MIR33A, MIR34B, MIR93, MIR99A, POTEKP, MIR330, MIR340, MIR342, MIR346, MIR370, MIR373, CISD2, MIR382, DUXAP9, MIR429, MIR448, MIR363, MIR20B, MIR433, MIR451A, MIR409, MIR410, MIR490, MIR493, MIR193B,
MIR498, MIR525, MIR499A, MIR500A, MIR506, MIR483, MIR486-1, POTEM, SNHG6, PURPL, CRNDE, MIR421, MIR589, MIR608, MIR613, MIR637, MIR639, MIR92B, MAFIP, TSPY3, MAGED4, MIR454, MIR766, CDKN2B-AS1, MIR665,
MIR374B, MIR920, MIR935, MIR543, MIR760, ACTA2-AS1, CD24, TSPY10, MIR1247, MIR1258, MIR1228, HOTTIP, BAALC-AS1, MIR3664, LUCAT1, THORLNC, LINC00665, SNHG16, MINCR, GMDS-DT, HEIH, LINC00554, ZNF385D-AS2, LINC00210, ROR1-AS1,
TP53COR1, WSPAR, CCEPR, LOC108004545, CNE-2, MAPK6-DT, LNCARSR

UMLS: C0220630
